Organism: Canis lupus familiaris
Source: Gene Ontology annotations
Aspect: biological process
Evidence codes: IEA electronic annotation

Genes annotated directly (1):
- NOS1 (nitric oxide synthase 1): involved in, IEA

Further genes annotated to more specific terms (18):
A0A8I3MY88, CRH, CRHR1, HTR1A, HTR2C, LOC119878376, LPAR5, MAPK8IP2, MTOR, PRKCG, SCN10A, SCN11A, SCN3A, SLC45A4, THBS4, TMEM45B, UCN, UCN3

GO term: multicellular organismal response to stress
Any process that results in a change in state or activity of a multicellular organism (in terms of movement, secretion, enzyme production, gene expression, etc.) as a result of a stimulus indicating the organism is under stress. The stress is usually, but not necessarily, exogenous (e.g. temperature, humidity, ionizing radiation).
Identifier: GO:0033555
Parent terms: is a response to stress; is a multicellular organismal process
Child terms with annotated genes: fear response (6); response to pain (9); general adaptation syndrome (4)
